# congenital generalized lipodystrophy type 2

Organism: Rattus norvegicus
Source: Alliance of Genome Resources disease annotations
Evidence codes: IEA electronic annotation

A congenital generalized lipodystrophy that has material basis in an autosomal recessive mutation of BSCL2 on chromosome 11q12.3.

Associated genes (3):
- Bscl2 (BSCL2 lipid droplet biogenesis associated, seipin): implicated via orthology, IEA based on BSCL2 (Hsa), Bscl2 (Mmu)
- Pparg (peroxisome proliferator-activated receptor gamma): implicated via orthology, IEA based on Pparg (Mmu)
- Srebf1 (sterol regulatory element binding transcription factor 1): implicated via orthology, IEA based on SREBF1 (Hsa)

Identifier: DOID:0111136
Synonyms: Berardinelli-Seip congenital lipodystrophy type 2; Berardinelli-Seip syndrome; Berardinelli-Seip syndrome type 2; Brunzell syndrome BSCL2-related; CGL2; total lipodystrophy and acromegaloid gigantism
Parent terms: is a congenital generalized lipodystrophy
